Organism: Homo sapiens
Source: Harmonizome
Sets of proteins targeted by drugs by data aggregation

## FOSINOPRIL
A phosphinate ester-containing N-acyl derivative of (4S)-cyclohexyl-L-proline. It is used for the treatment of hypertension and heart failure. A pro-drug, it is hydrolysed in vivo to the corresponding phosphininc acid, fosinoprilat, which is the active metabolite. (Chemical Entities of Biological Interest Ontology, CHEBI_5163)
Genes: ACE

## RPR749
Genes: ADORA1

## FOSLEVODOPA
Genes: ADRB1

## PIPERILATE ETHOBROMIDE
Genes: AR

## PILSICAINIDE
Genes: XK, SCN5A, AR

## POLYESTRADIOL PHOSPHATE
Genes: AFP, NOS1, ESR1

## DITHIOLETHIONE
Genes: PTPN1, KAT2A, ALOX15, HPGD, ALDH1A1, VDR

## PROCATEROL
Genes: ADRB2, RGS4

## CAPADENOSON
Genes: ADORA1

## LANABECESTAT
Genes: BACE1

## GAMBOGIC AMIDE
Genes: MAPK3, NTRK3, NTRK2, AKT1, NTRK1, MAPK1

## PYRUVIC ACID
A 2-oxo monocarboxylic acid that is the 2-keto derivative of propionic acid. It is a metabolite obtained during glycolysis. (Chemical Entities of Biological Interest Ontology, CHEBI_32816)
Genes: ABAT

## CLOSTEBOL
Genes: AR

## STIROFOS
Genes: NFE2L2, AR

## ALACEPRIL
Genes: ACE

## ILEPATRIL
Genes: MME, ACE

## ATABECESTAT
Genes: BACE2, BACE1

## CBA
Genes: TRPM4

## ISOFENPHOS
A salicylate that has formula C15H24NO4PS. (Chemical Entities of Biological Interest Ontology, CHEBI_6009)
Genes: NFE2L2, AR

## OSUGACESTAT
Genes: APH1B, APH1A, APC, CTNNB1

## PILAVAPADIN
Genes: AAK1

## AS96
Genes: ADORA2B

## LP99
Genes: BRD7, BRD9

## METHYLINOSITOL
Genes: PSENEN, APH1A, APP

## LANDIOLOL
Genes: ADRB1

## AMREDOBRESIB
Genes: DNER, BRD4

## INDORAMIN
Genes: ADRA1B, ADRA1D, ADRA1A

## SYNAPTAMIDE
Genes: ADGRF1

## ALPRENOLOL
Genes: ADRB1, ADRB2

## AS99
Genes: ADORA2B, ADORA1


Collection: DGIdb Drug Targets 2026
